Organism: Homo sapiens
Source: Human Phenotype Ontology gene annotations

Genes with this phenotype in their diseases (18):
- ALS2 (alsin Rho guanine nucleotide exchange factor ALS2): amyotrophic lateral sclerosis type 2, juvenile (OMIM:205100, 1/3); Juvenile amyotrophic lateral sclerosis (ORPHA:300605, occasional)
- ATP13A2 (ATPase cation transporting 13A2): Juvenile amyotrophic lateral sclerosis (ORPHA:300605, occasional)
- ERLIN1 (ER lipid raft associated 1): Juvenile amyotrophic lateral sclerosis (ORPHA:300605, occasional)
- FUS (FUS DNA/RNA binding protein): Juvenile amyotrophic lateral sclerosis (ORPHA:300605, occasional)
- GNE (glucosamine (UDP-N-acetyl)-2-epimerase/N-acetylmannosamine kinase): Juvenile amyotrophic lateral sclerosis (ORPHA:300605, occasional)
- KMT2B (lysine methyltransferase 2B): dystonia 28, childhood-onset (OMIM:617284)
- MAPT (microtubule associated protein tau): supranuclear palsy, progressive, 1 (OMIM:601104)
- PRKRA (protein activator of interferon induced protein kinase EIF2AK2): dystonia 16 (OMIM:612067)
- SIGMAR1 (sigma receptor chaperone 1): Juvenile amyotrophic lateral sclerosis (ORPHA:300605, occasional)
- SORD (sorbitol dehydrogenase): Juvenile amyotrophic lateral sclerosis (ORPHA:300605, occasional)
- SPG11 (SPG11 vesicle trafficking associated, spatacsin): Juvenile amyotrophic lateral sclerosis (ORPHA:300605, occasional)
- SPTLC1 (serine palmitoyltransferase long chain base subunit 1): Juvenile amyotrophic lateral sclerosis (ORPHA:300605, occasional)
- SPTLC2 (serine palmitoyltransferase long chain base subunit 2): Juvenile amyotrophic lateral sclerosis (ORPHA:300605, occasional)
- SYNE1 (spectrin repeat containing nuclear envelope protein 1): Juvenile amyotrophic lateral sclerosis (ORPHA:300605, occasional)
- TARDBP (TAR DNA binding protein): Juvenile amyotrophic lateral sclerosis (ORPHA:300605, occasional)
- TRMT2B (tRNA methyltransferase 2B): Juvenile amyotrophic lateral sclerosis (ORPHA:300605, occasional)
- TSPOAP1 (TSPO associated protein 1): dystonia 22, adult-onset (OMIM:620456, 1/3)
- UBQLN2 (ubiquilin 2): Juvenile amyotrophic lateral sclerosis (ORPHA:300605, occasional)

Phenotype: Retrocollis
A form of torticollis in which the head is drawn back, either due to a permanent contractures of neck extensor muscles, or to a spasmodic contracture.
Identifier: HP:0002544
Parent terms: is a Torticollis
